Relations of Homo sapiens ACKR1 in MSigDB transcription factor motif sets, through Pathway Commons

ACKR1 has its expression controlled by ELK1; ETS2; GATA1; GATA6; HAND1; MAZ; MECOM; NR3C1; PAX4; PITX2; SMAD3; SRF; ZBTB18; ZEB1.